connexin binding
Xenopus tropicalis, Gene Ontology annotations

Binding to a connexin, any of a group of related proteins that assemble to form gap junctions.

Identifier: GO:0071253
Parent terms: is a protein binding
Aspect: molecular function
Evidence codes: IBA biological aspect of ancestor; IEA electronic annotation

Genes annotated directly (1):
- cnst (consortin, connexin sorting protein): enables, IEA; IBA
